PMC12597565-mmc1.docx-0-KMT2A_Partner_Gene_KMT2A
Homo sapiens, Harmonizome dataset Rummagene Transcription Factor Associations 2026

Study: PMC12597565
Set type: transcription factor
Association: gene-transcription factor associations from automated text-mining of biomedical literature
Measurement: association by text-mining

Genes (11):
- ARMC3 (armadillo repeat containing 3)
- BCL9L (BCL9 like)
- CREBBP (CREB binding lysine acetyltransferase)
- ELL (elongation factor for RNA polymerase II)
- HPSE2 (heparanase 2 (inactive))
- MYB (MYB proto-oncogene, transcription factor)
- RC3H1 (ring finger and CCCH-type domains 1)
- SEPTIN2 (septin 2)
- SEPTIN9 (septin 9)
- SNAPC3 (small nuclear RNA activating complex polypeptide 3)
- TET1 (tet methylcytosine dioxygenase 1)
